# familial hyperaldosteronism II

Organism: Xenopus laevis
Source: Alliance of Genome Resources disease annotations
Evidence codes: IEA electronic annotation

A familial hyperaldosteronism characterized by hypertension due to increased aldosterone, often with hypokalemia that has material basis in heterozygous mutation in the CLCN2 gene on chromosome 3q27.

Associated genes (2):
- clcn2.L (chloride voltage-gated channel 2 L homeolog): implicated via orthology, IEA based on CLCN2 (Hsa)
- clcn2.S (chloride voltage-gated channel 2 S homeolog): implicated via orthology, IEA based on CLCN2 (Hsa)

Identifier: DOID:0061249
Synonyms: Familial Hyperaldosteronism, Type II; FH II; HALD2
Parent terms: is a autosomal dominant disease; is a familial hyperaldosteronism
